Organism: Drosophila melanogaster
Source: Gene Ontology annotations
Aspect: molecular function
Evidence codes: ISS sequence or structural similarity

Genes annotated directly (1):
- fs(1)h (female sterile (1) homeotic): enables, ISS

GO term: histone H4K5ac reader activity
A histone reader that recognizes a histone H4 acetylated at lysine 5.
Identifier: GO:0140012
Parent terms: is a histone H4 reader activity
